ptosis
Xenopus tropicalis, Alliance of Genome Resources disease annotations

An eye disease characterized by the drooping or falling of the upper or lower eyelid.

Identifier: DOID:0060260
Synonyms: blepharoptoses; blepharoptosis; drooping eyelid; Eyelid Ptoses; eyelid ptosis
Parent terms: is a eyelid disease
Child terms with annotated genes: Baraitser-Winter syndrome (7); Ohdo syndrome (1); 3MC syndrome 2 (1); congenital fibrosis of the extraocular muscles 2 (1); Oliver-McFarlane syndrome (2)
Evidence codes: IEA electronic annotation

Associated genes (8):
- foxc2 (forkhead box C2): implicated via orthology, IEA based on FOXC2 (Hsa)
- tubb4a (tubulin beta 4A class IVa): implicated via orthology, IEA based on TUB2 (Sce)
- tubb1 (tubulin beta 1 class VI): implicated via orthology, IEA based on TUB2 (Sce)
- tubb6 (tubulin beta 6 class V): implicated via orthology, IEA based on TUB2 (Sce)
- tubb (tubulin beta class I): implicated via orthology, IEA based on TUB2 (Sce)
- tubb3 (tubulin beta 3 class III): implicated via orthology, IEA based on TUB2 (Sce)
- tubb4b (tubulin beta 4B class IVb): implicated via orthology, IEA based on TUB2 (Sce)
- tubb2b (tubulin beta 2B class IIb): implicated via orthology, IEA based on TUB2 (Sce)

Further genes annotated to more specific terms (12):
acta1 acta2 acta4 actb actc1 actg1 colec11 med12 MGC75582 phox2a pnpla6 pnpla7
